inhibin binding
Canis lupus familiaris, Gene Ontology annotations

Binding to an inhibin monomer, any of the polypeptides that combine to form activin and inhibin dimers.

Identifier: GO:0034711
Synonyms: inhibin monomer binding
Parent terms: is a protein binding
Aspect: molecular function
Evidence codes: IEA electronic annotation

Genes annotated directly (1):
- ACVR1B (activin A receptor type 1B): enables, IEA
